C3orf36 (Homo sapiens): relations recorded in curated interaction databases

C3orf36 interacts with ANKS1A (BioGRID) [PMID 32296183]; APP (BioGRID) [PMID 21832049]; BANP (IntAct/BioGRID) [PMID 32296183]; CASP6 (IntAct) [PMID 32814053]; COQ8A (IntAct) [PMID 32814053]; CYCS (IntAct) [PMID 32814053]; FGFR3 (IntAct) [PMID 32814053]; GRIN2C (IntAct) [PMID 32814053]; GSN (IntAct) [PMID 32814053]; HDAC7 (IntAct/BioGRID) [PMID 32296183]; HGS (IntAct/BioGRID) [PMID 32296183]; HIP1 (IntAct) [PMID 32814053]; HMOX2 (IntAct) [PMID 32814053]; LAMP2 (IntAct) [PMID 32814053]; MAP2K5 (IntAct/BioGRID) [PMID 32296183]; NEXN (BioGRID) [PMID 33961781]; NRF1 (IntAct/BioGRID) [PMID 32296183]; PIK3R3 (IntAct/BioGRID) [PMID 32296183]; PIN1 (IntAct/BioGRID) [PMID 32296183]; PPP1R16A (IntAct/BioGRID) [PMID 32296183]; PPP1R9A (BioGRID) [PMID 33961781]; PPP2CA (IntAct/BioGRID) [PMID 32296183]; PRKAB2 (IntAct/BioGRID) [PMID 32296183]; PRPF40A (IntAct) [PMID 32814053]; PRR20A (BioGRID) [PMID 32296183].
C3orf36 interacts with PRR20B (BioGRID) [PMID 32296183]; PRR20C (BioGRID) [PMID 32296183]; PRR20D (IntAct/BioGRID) [PMID 32296183]; PRR20E (BioGRID) [PMID 32296183]; RAN (IntAct) [PMID 32814053]; RIPPLY2 (IntAct/BioGRID) [PMID 32296183]; STIP1 (IntAct) [PMID 32814053]; TENT5B (IntAct/BioGRID) [PMID 32296183]; TRIM55 (IntAct/BioGRID) [PMID 31391242]; TRIM63 (IntAct/BioGRID) [PMID 31391242]; UBQLN1 (IntAct) [PMID 32814053]; UBTFL1 (IntAct/BioGRID) [PMID 32296183]; ZNF76 (IntAct/BioGRID) [PMID 32296183].